Organism: Mus musculus
Source: miEAA, miRWalk GO mature

microRNAs (4):
mmu-miR-124-3p, mmu-miR-146a-5p, mmu-miR-375-3p, mmu-miR-19b-3p

microRNA set: GO0008015 blood circulation
